Apodemus semotus: curated Gene Ontology annotations
Source: UniProt-GOA
Evidence codes: ISS sequence or structural similarity

mitochondrial inner membrane (cellular component, GO:0005743)
- MT-CO2 (Cytochrome c oxidase subunit 2): located in, ISS

respiratory chain complex IV (cellular component, GO:0045277)
- MT-CO2: part of, ISS

cytochrome-c oxidase activity (molecular function, GO:0004129)
- MT-CO2: enables, ISS; contributes to, ISS
